Gene list: 16178058-Table5
Species: Homo sapiens
Database: Harmonizome dataset GeneSigDB Published Gene Signatures
Study: PMID:16178058
Link: http://genesigdb.org/genesigdb/signaturedetail.jsp?signatureId=16178058-Table5
Set type: PubMedID
Association: gene-PubMedID associations by PubMedID of publication reporting gene signature
Measurement: association by data aggregation

Genes (32):
ADH1B, ASPA, CALCA, CDC42BPA, CDC42EP5, CDH1, CHL1, CXCL8, CYP1B1, DMD, ERBB3, KRT19, LGI1, MAFF, MAL, MBP, MYOT, NR4A2, NRXN3, P2RY14, PCSK1, PHLDA1, PLP1, PMP2, PSD3,
PTPRZ1, RGS1, S100B, SST, TCIM, TSPAN8, VIP
